# heat acclimation

Organism: Arabidopsis thaliana
Source: Gene Ontology annotations
Aspect: biological process
Evidence codes: IBA biological aspect of ancestor; IDA direct assay; IEA electronic annotation; IEP expression pattern; IGI genetic interaction; IMP mutant phenotype; ISS sequence or structural similarity

Any process that increases heat tolerance of an organism in response to high temperatures.

Genes annotated directly (56):
- AR192 (Co-chaperone GrpE family protein): involved in, IMP PMID:22128139
- AT1G11270 (F-box and associated interaction domains-containing protein): acts upstream of or within, IEP PMID:16807682
- AT1G17780 (uncharacterized protein): acts upstream of or within, IMP PMID:29313416
- AT1G19340 (Methyltransferase MT-A70 family protein): acts upstream of or within, IMP PMID:37944704
- AT1G51670 (uncharacterized protein): involved in, ISS
- AT1G54280 (ATPase E1-E2 type family protein / haloacid dehalogenase-like hydrolase family protein): acts upstream of or within, IMP PMID:29046690
- AT1G66080 (hikeshi-like protein): acts upstream of or within, IMP PMID:24942879; IMP PMID:30890662
- AT1G73130 (mucin): acts upstream of or within, IMP PMID:29313416
- AT2G16575 (mucin): acts upstream of or within, IMP PMID:29313416
- AT2G40350 (Integrase-type DNA-binding superfamily protein): acts upstream of or within, IEP PMID:16807682 | involved in, IBA
- AT2G41160 (Ubiquitin-associated (UBA) protein): acts upstream of or within, IGI with AT3G56740 PMID:29313416 | involved in, IEA
- AT3G47020 (F-box and associated interaction domains-containing protein): involved in, IMP PMID:30778176
- AT3G56740 (Ubiquitin-associated (UBA) protein): acts upstream of or within, IMP PMID:29313416 | involved in, IEA
- AT4G17250 (uncharacterized protein): acts upstream of or within, IEP PMID:16807682
- AT4G29760 (target of trans acting-siR480/255 protein): involved in, ISS
- AT4G29770 (target of trans acting-siR480/255 protein): involved in, IMP PMID:24728648
- AT5G10010 (myosin-H heavy protein): acts upstream of or within, IMP PMID:23408827 | involved in, IBA
- AT5G13590 (uncharacterized protein): involved in, IDA PMID:38750356; IBA
- AT5G18040 (target of trans acting-siR480/255 protein): involved in, IMP PMID:24728648
- AT5G18065 (target of trans acting-siR480/255 protein): involved in, ISS
- AT5G46170 (F-box family protein): acts upstream of or within, IEP PMID:16807682
- BOB1 (HSP20-like chaperones superfamily protein): involved in, IMP PMID:19571304
- CDSP32 (chloroplastic drought-induced stress protein of 32 kD): acts upstream of or within, IMP PMID:33326777
- CEST (death domain associated protein): acts upstream of or within, IMP PMID:20876334 | involved in, IBA
- COR15A (cold-regulated 15a): involved in, IDA PMID:18540080
- COR47 (cold-regulated 47): acts upstream of or within, IEP PMID:16807682
- CRK1 (CDPK-related kinase 1): involved in, IMP PMID:18466301
- CYP71B2 (cytochrome P450, family 71, subfamily B, polypeptide 2): acts upstream of or within, IEP PMID:16807682
- DREB2A (DRE-binding protein 2A): acts upstream of or within, IEP PMID:16807682 | involved in, IBA
- DREB2B (DRE/CRT-binding protein 2B): acts upstream of or within, IEP PMID:16807682 | involved in, IBA
- DREB2C (Integrase-type DNA-binding superfamily protein): acts upstream of or within, IEP PMID:16807682 | involved in, IBA
- EBP (ethylene-responsive element binding protein): acts upstream of or within, IMP PMID:15980186
- EMB1135 (RING/FYVE/PHD zinc finger superfamily protein): acts upstream of or within, IMP PMID:27680998
- FP6 (farnesylated protein 6): acts upstream of or within, IEP PMID:16807682
- GASA5 (GAST1 protein homolog 5): acts upstream of or within, IMP PMID:21835493 | involved in, IBA
- HIT1 (Membrane trafficking VPS53 family protein): involved in, IMP PMID:21398432
- Hop3 (stress-inducible protein): involved in, IMP PMID:17085506
- HOT5 (GroES-like zinc-binding dehydrogenase family protein): acts upstream of or within, IMP PMID:18326829
- HSA32 (Aldolase-type TIM barrel family protein): acts upstream of or within, IMP PMID:16500991; IMP PMID:23439916 | involved in, IMP PMID:17085506; IBA
- HSC70-1 (heat shock cognate protein 70-1): acts upstream of or within, IMP PMID:32573848
- HSFA2 (heat shock transcription factor A2): involved in, IMP PMID:20521085; IMP PMID:30778176
- HSP18.2 (heat shock protein 18.2): acts upstream of or within, IEP PMID:16807682
- HSP81-2 (heat shock protein 81-2): acts upstream of or within, IEP PMID:16807682
- LARP1a (LA RNA-binding protein): involved in, IMP PMID:24332370
- PLC9 (phosphatidylinositol-speciwc phospholipase C9): acts upstream of or within, IMP PMID:22007900
- RCF3 (RNA-binding KH domain-containing protein): acts upstream of or within, IMP PMID:23087326
- REF6 (relative of early flowering 6): involved in, IEP PMID:30778176
- RHS13 (root hair specific 13): involved in, IMP PMID:30673938
- SGS3 (XS domain-containing protein / XS zinc finger domain-containing protein-like protein): involved in, IMP PMID:30778176
- SIZ1 (DNA-binding protein with MIZ/SP-RING zinc finger, PHD-finger and SAP domain-containing protein): involved in, IMP PMID:17041025
- SKP2B (RNI-like superfamily protein): acts upstream of or within, IEP PMID:16807682
- SUMO1 (small ubiquitin-like modifier 1): involved in, IMP PMID:20521085
- TDX (tetraticopeptide domain-containing thioredoxin): involved in, IMP PMID:19293385
- TIL (temperature-induced lipocalin): involved in, IMP PMID:19302169
- TRX3 (thioredoxin 3): involved in, IMP PMID:19339505
- XRN4 (exoribonuclease 4): involved in, IMP PMID:24332370

Genes annotated directly: involved in, IBA (5):
AT5G18450 DREB19 AT5G64910 ER AT1G75490

Shown not to apply (1):
- RTM2 (HSP20-like chaperones superfamily protein): involved in, IDA PMID:10760245

Further genes annotated to more specific terms (8):
- WRKY25 (WRKY DNA-binding protein 25)
- WRKY33 (WRKY DNA-binding protein 33)
- BBX18 (B-box zinc finger family protein)
- AT5G48570 (FKBP-type peptidyl-prolyl cis-trans isomerase family protein)
- PIFI (post-illumination chlorophyll fluorescence increase)
- HSBP (heat shock factor binding protein)
- WRKY26 (WRKY DNA-binding protein 26)
- ROF1 (rotamase FKBP 1)

Identifier: GO:0010286
Parent terms: is a response to heat
Child terms with annotated genes: cellular heat acclimation (11)
